Organism: Homo sapiens
Source: Enrichr library Rummagene transcription factors
Set type: gene sets mined from supplementary tables of open-access papers
Resource: https://rummagene.com/

Genes (22):
FOXC1, LDAH, CLEC16A, MICAL3, CDH13, MSRA, KAT2B, SLC24A3, ZNF618, PKN2, KIAA1755, NT5C1B-RDH14, ARHGAP24, PLXDC2, CEP68, NT5C1B, PNKD, GTF2B, GNAO1, FAM174B, ACTA2, LHFPL2

Gene list: PMC7893038-41598 2021 83450 MOESM3 ESM.xlsx-DBP Traj EA-GENE DBP
Study: PMC7893038
